# diphosphomevalonate decarboxylase activity (GO:0004163)

Organism: Mus musculus
Source: miEAA, GO Annotations indirect mature

microRNAs (1):
- mmu-miR-124-3p
